# ulceration

Organism: Homo sapiens
Source: Harmonizome dataset GeneRIF Biological Term Annotations
Set type: biological term
Association: gene-biological term associations from literature-supported statements describing functions of genes
Measurement: association by literature curation

Genes (31):
AKT1, APOE, AQP8, BRAF, CCL5, CDH1, ESR1, ESR2, HFE, HSPA1B, HSPA1L, ITGAV, ITGB3, KIDINS220, MAP1LC3A, MARK2, MMP1, MMP2, MMP8, MMP9, NES, NOD1, NRAS, PARP1, PHIP,
PLA2G4A, SCT, TERT, TIMP1, TNF, VWF
